Disease: NESCAV syndrome
Species: Mus musculus
Database: Alliance of Genome Resources disease annotations
Description: An autosomal dominant intellectual developmental disorder that has material basis in an autosomal dominant mutation of the KIF1A gene on chromosome 2q37.3.
Identifier: DOID:0070039
Synonyms: autosomal dominant intellectual disability 9; autosomal dominant mental retardation 9; autosomal dominant non-syndromic intellectual disability 9; MRD9; NESCAVS; neurodegeneration and spasticity with or without cerebellar atrophy or cortical visual impairment
Parent terms: is a autosomal dominant intellectual developmental disorder
Evidence codes: IEA electronic annotation

Associated genes (1):
- Kif1a (kinesin family member 1A): implicated via orthology, IEA based on KIF1A (Hsa)
